Organism: Homo sapiens
Source: miEAA, miRTarBase mature

microRNAs (17):
hsa-miR-378j, hsa-miR-9-5p, hsa-miR-516b-5p, hsa-miR-5706, hsa-miR-6839-5p, hsa-miR-6844, hsa-miR-5011-5p, hsa-miR-382-3p, hsa-miR-190a-3p, hsa-miR-1277-5p, hsa-miR-4782-5p, hsa-miR-4791, hsa-miR-3201, hsa-miR-655-3p, hsa-miR-1299, hsa-miR-106b-5p, hsa-miR-124-3p

microRNA set: PRRX1
